LRRC34 (Homo sapiens): relations recorded in curated interaction databases

LRRC34 interacts with LILRA6 (BioGRID) [PMID 28514442, 33961781]; LILRB3 (IntAct/BioGRID) [PMID 28514442, 33961781]; SRPK2 (BioGRID) [PMID 26167880].